# GOBP_NEUTRAL_LIPID_METABOLIC_PROCESS

Organism: Homo sapiens
Source: MSigDB 2026.2.Hs, GO biological process

neutral lipid metabolic process

Members (125):
- AADAC (arylacetamide deacetylase)
- CAV3 (caveolin 3)
- DGKG (diacylglycerol kinase gamma)
- SREBF1 (sterol regulatory element binding transcription factor 1)
- PNPLA5 (patatin like domain 5, triacylglycerol lipase)
- PLCE1 (phospholipase C epsilon 1)
- FITM2 (fat storage inducing transmembrane protein 2)
- LPIN1 (lipin 1)
- LYPLA2 (lysophospholipase 2)
- FABP7 (fatty acid binding protein 7)
- CIDEB (cell death inducing DFFA like effector b)
- GNB3 (G protein subunit beta 3)
- APOA4 (apolipoprotein A4)
- SIK1 (salt inducible kinase 1)
- FAAH (fatty acid amide hydrolase)
- MBOAT7 (membrane bound acylglycerophosphatidylinositol O-acyltransferase MBOAT7)
- PAK4 (p21 (RAC1) activated kinase 4)
- AGMO (alkylglycerol monooxygenase)
- APOE (apolipoprotein E)
- PNPLA1 (patatin like domain 1, omega-hydroxyceramide transacylase)
- LPIN3 (lipin 3)
- GPAT2 (glycerol-3-phosphate acyltransferase 2, mitochondrial)
- SORL1 (sortilin related receptor 1)
- APOA5 (apolipoprotein A5)
- ABHD16B (abhydrolase domain containing 16B)
- FABP1 (fatty acid binding protein 1)
- PLIN1 (perilipin 1)
- LIPE (lipase E, hormone sensitive type)
- CNEP1R1 (CTD nuclear envelope phosphatase 1 regulatory subunit 1)
- FBXW7 (F-box and WD repeat domain containing 7)
- LPIN2 (lipin 2)
- APOC3 (apolipoprotein C3)
- ABHD2 (abhydrolase domain containing 2, acylglycerol lipase)
- ABHD12B (abhydrolase domain containing 12B)
- C3 (complement C3)
- DGKQ (diacylglycerol kinase theta)
- GPAT4 (glycerol-3-phosphate acyltransferase 4)
- APOH (apolipoprotein H)
- GPIHBP1 (glycosylphosphatidylinositol anchored high density lipoprotein binding protein 1)
- PNPLA2 (patatin like domain 2, triacylglycerol lipase)
- PGS1 (phosphatidylglycerophosphate synthase 1)
- DGAT2L6 (diacylglycerol O-acyltransferase 2 like 6)
- APOB (apolipoprotein B)
- DGKE (diacylglycerol kinase epsilon)
- NR1H3 (nuclear receptor subfamily 1 group H member 3)
- CIDEC (cell death inducing DFFA like effector c)
- PNLIPRP3 (pancreatic lipase related protein 3)
- DGKI (diacylglycerol kinase iota)
- ABHD12 (abhydrolase domain containing 12, lysophospholipase)
- SEL1L (SEL1L adaptor subunit of SYVN1 ubiquitin ligase)
- SCARB1 (scavenger receptor class B member 1)
- GK2 (glycerol kinase 2)
- MIR192 (microRNA 192)
- LIPF (lipase F, gastric type)
- PNLIPRP1 (pancreatic lipase related protein 1)
- LDLR (low density lipoprotein receptor)
- DGKA (diacylglycerol kinase alpha)
- CPT1A (carnitine palmitoyltransferase 1A)
- DGKK (diacylglycerol kinase kappa)
- CETP (cholesteryl ester transfer protein)
- PNLIP (pancreatic lipase)
- APOC1 (apolipoprotein C1)
- APOA2 (apolipoprotein A2)
- PNPLA3 (patatin like domain 3, 1-acylglycerol-3-phosphate O-acyltransferase)
- GPAM (glycerol-3-phosphate acyltransferase, mitochondrial)
- SIRT1 (sirtuin 1)
- CTDNEP1 (CTD nuclear envelope phosphatase 1)
- DGKD (diacylglycerol kinase delta)
- CPS1 (carbamoyl-phosphate synthase 1)
- PNPLA4 (patatin like domain 4, phospholipase and triacylglycerol lipase)
- PLB1 (phospholipase B1)
- DGAT2 (diacylglycerol O-acyltransferase 2)
- MOGAT3 (monoacylglycerol O-acyltransferase 3)
- FABP12 (fatty acid binding protein 12)
- ABHD16A (abhydrolase domain containing 16A, phospholipase)
- AWAT2 (acyl-CoA wax alcohol acyltransferase 2)
- PANK2 (pantothenate kinase 2)
- MOGAT1 (monoacylglycerol O-acyltransferase 1)
- APOC2 (apolipoprotein C2)
- LPGAT1 (lysophosphatidylglycerol acyltransferase 1)
- PLA2G4A (phospholipase A2 group IVA)
- AVIL (advillin)
- LMF1 (lipase maturation factor 1)
- FABP2 (fatty acid binding protein 2)
- LPL (lipoprotein lipase)
- DGKB (diacylglycerol kinase beta)
- KAT5 (lysine acetyltransferase 5)
- FABP4 (fatty acid binding protein 4)
- TMX1 (thioredoxin related transmembrane protein 1)
- LIPC (lipase C, hepatic type)
- MIR30C1 (microRNA 30c-1)
- DAGLB (diacylglycerol lipase beta)
- FABP6 (fatty acid binding protein 6)
- PLA2G15 (phospholipase A2 group XV)
- PLAAT3 (phospholipase A and acyltransferase 3)
- GPAT3 (glycerol-3-phosphate acyltransferase 3)
- MOGAT2 (monoacylglycerol O-acyltransferase 2)
- DAGLA (diacylglycerol lipase alpha)
- PNLIPRP2 (pancreatic lipase related protein 2 (gene/pseudogene))
- ABHD6 (abhydrolase domain containing 6, acylglycerol lipase)
- ACSL1 (acyl-CoA synthetase long chain family member 1)
- DGAT1 (diacylglycerol O-acyltransferase 1)
- FABP3 (fatty acid binding protein 3)
- AGPAT2 (1-acylglycerol-3-phosphate O-acyltransferase 2)
- FABP9 (fatty acid binding protein 9)
- FABP5 (fatty acid binding protein 5)
- NR1H2 (nuclear receptor subfamily 1 group H member 2)
- LIPG (lipase G, endothelial type)
- GPLD1 (glycosylphosphatidylinositol specific phospholipase D1)
- MFSD2A (MFSD2 lysolipid transporter A, lysophospholipid)
- PLIN5 (perilipin 5)
- CAV1 (caveolin 1)
- GK (glycerol kinase)
- MIR548P (microRNA 548p)
- GK5 (glycerol kinase 5)
- APOBR (apolipoprotein B receptor)
- ABHD5 (abhydrolase domain containing 5, lysophosphatidic acid acyltransferase)
- MIR29B1 (microRNA 29b-1)
- DGKZ (diacylglycerol kinase zeta)
- DGKH (diacylglycerol kinase eta)
- THRSP (thyroid hormone responsive)
- TMEM68 (transmembrane protein 68)
- PRKACA (protein kinase cAMP-activated catalytic subunit alpha)
- MGLL (monoglyceride lipase)
- SLC27A1 (solute carrier family 27 member 1)

Exact source: GO:0006638
